Organism: Mus musculus
Source: PTMsigDB
Category: kinase substrate sites curated by PhosphoSitePlus

Substrates and sites (14):
- Cttn (cortactin): Y466
- Lyn (Lyn proto-oncogene, Src family tyrosine kinase): Y397
- Ptpn6 (protein tyrosine phosphatase, non-receptor type 6): Y564; Y536
- Phb1 (prohibitin 1): Y259; Y114
- Epor (erythropoietin receptor): Y488; Y503
- Raf1 (Raf1 proto-oncogene, serine/threonine kinase): Y341
- Trpv4 (transient receptor potential cation channel, subfamily V, member 4): Y253
- Syk (spleen tyrosine kinase): Y317; Y342; Y346
- Prkcd (protein kinase C, delta): Y332; Y311
- Fcer1g (Fc receptor, IgE, high affinity I, gamma polypeptide): Y65; Y76
- Ppp2ca (protein phosphatase 2 (formerly 2A), catalytic subunit, alpha isoform): Y307
- Pag1 (phosphoprotein associated with glycosphingolipid microdomains 1): Y386; Y414
- Zdhhc5 (zinc finger, DHHC domain containing 5): Y91
- Dok2 (docking protein 2): Y276; Y304; Y351

Kinase: LYN/Lyn
